# pentose metabolic process

Organism: Aspergillus nidulans FGSC A4
Source: Gene Ontology annotations
Aspect: biological process
Evidence codes: IBA biological aspect of ancestor

The chemical reactions and pathways involving a pentose, any monosaccharide with a chain of five carbon atoms in the molecule.

Genes annotated directly (2):
- ANIA_01568 (FGGY-family carbohydrate kinase): involved in, IBA
- ANIA_06985 (FGGY-family carbohydrate kinase): involved in, IBA

Further genes annotated to more specific terms (18):
- ANIA_00036 (Gfo/Idh/MocA family protein)
- xkiA
- abfC
- xyrA
- ANIA_05123 (Gfo/Idh/MocA family protein)
- ANIA_08552 (L-arabinitol 4-dehydrogenase-like protein ladC)
- ANIA_04336 (L-arabinitol 4-dehydrogenase-like protein ladB)
- xdhA
- abfA
- ANIA_08109 (uncharacterized protein)
- ANIA_07995 (ribokinase)
- ANIA_02666 (NAD(P)-dependent alcohol dehydrogenase)
- abfB
- ANIA_02440 (ribose-5-phosphate isomerase RKI1)
- axhA-2
- axhA-1
- gcy1 (putative glycerol dehydrogenase Gcy1)
- ANIA_00388 (uncharacterized protein)

Identifier: GO:0019321
Synonyms: pentose metabolism
Parent terms: is a monosaccharide metabolic process
Child terms with annotated genes: xylulose metabolic process (1); D-ribose metabolic process (2); pentose catabolic process (12); arabinose metabolic process (12); D-xylose metabolic process (5)
